# Seckel syndrome 7

Organism: Xenopus laevis
Source: Alliance of Genome Resources disease annotations
Evidence codes: IEA electronic annotation

A Seckel syndrome that has material basis in compound heterozygous mutation in the NIN gene on chromosome 14q22.

Associated genes (1):
- nin.L (ninein L homeolog): implicated via orthology, IEA based on NIN (Hsa)

Identifier: DOID:0070011
Synonyms: NIN-RELATED CONDITION; SCKL7
Parent terms: is a Seckel syndrome
